# hsa-miR-4701-5p

Organism: Homo sapiens
Source: Harmonizome dataset TargetScan Predicted Nonconserved microRNA Targets
Set type: microRNA
Association: target gene-microRNA associations predicted using nonconserved miRNA seed sequences
Measurement: association by computational motif search

Genes (516):
NUP50, RIMBP3C, DAAM2, CYSTM1, ZNF496, CEP128, CTTNBP2NL, AWAT2, DMXL1, ZNF160, TMEM233, PIGX, ZNF582, RIMBP3, TKTL2, ZNF716, ZCCHC9, OTUD6B, GPN3, TDRD6, ABCC6, NALCN, COL4A4, CNOT7, FAM227A,
CCNA2, OTOR, MTX3, ETS2, PGM5, HTR4, RIMBP3B, ZNF479, SUCLG2, KRABD5, ETV5, SLC1A3, PKD1L2, POTEF, DSN1, CD74, PRLR, CD99L2, SEMA5A, ST6GALNAC2, NUAK2, SET, ZNF544, CEBPG, C1orf35,
ARL15, CENPN, ANKRD42, DHRS11, HMGA2, NOTCH4, ITIH4, CD36, FAM107A, NIPA1, TXNIP, MDN1, MRGPRF, MRPL43, RHOJ, LDAF1, CIB1, SNHG28, ARHGEF15, ARNT2, GRPR, CLEC5A, NKPD1, FUT3, C12orf43,
ZNF317, UBE2H, EIF6, IDO2, CERK, INF2, ELF4, SELENOO, CLBA1, CA5B, SASH1, AZI2, TACR1, TMEM44, SOX9, GPR65, MTMR3, ROBO1, CCDC22, ST6GALNAC1, QTGAL, LHX6, DDA1, RDH10, GULP1,
MARK1, GPC1, TRIM7, TLCD3A, DCLRE1C, PFKFB2, TMEM252, TMX2, GGA1, PATE2, CLDN19, GMIP, AOC3, SFT2D3, RGR, XRCC2, POLM, RGS20, SLC68A1, TBL2, ARC, PKD1, CERKL, SEC14L4, TRPS1,
MAT1A, EMX2, ZNF202, CDK18, SNX27, DAB2IP, ZNF418, WASL, STOML3, PTCHD4, TRDN, SLC19A2, HMGCLL1, CRTC3, TMEM106B, GLP1R, SEPTIN8, ZNF500, HTT, LOC100132146, ABCD1, DLG1, PDGFB, RAB26, ETNK2,
ZFAND1, SLC11A2, KCNAB1, MMP20, SVEP1, SCN7A, NWD1, ZNF254, ATF7IP2, SLC35B4, PAX7, E2F2, ANKRD30B, COL4A6, XPO7, IKBKE, METTL2B, P4HB, SERINC1, GRID2IP, ANKS1A, PDXP, MGAT5B, NLE1, SLC27A4,
LDLRAD3, KLHL14, TMCC2, PIK3R2, ANO6, ZNF430, DPPA5, TTLL2, HELZ2, MELTF, PTGIS, UBA3, RAD51D, STK26, ITIH5, TOP3A, MRAP2, SREK1, ZNF484, RTL5, FBXL5, ADAMTS18, TRUB1, SOX21, DYRK2,
OGA, AP2S1, SNRNP40, FOXO3, TENT5D, ZNF277, NTRK2, FOXA1, OAS2, DGCR8, ZNF91, SLC24A2, RNF157, ATG13, RARS1, LYNX1, PER2, ESR1, SLC26A7, GPC4, APTX, RXFP2, C15orf32, ZWILCH, SBF1,
ZNF549, KIF21B, PTPRF, HPRT1, PRR35, RNASE11, SNED1, CYLD, CORO1C, DBNL, COG6, ECHDC2, BAIAP3, GALNT15, PRKAR1A, DAGLB, KCNQ3, NEDD4, JADE2, SMPD4, ARHGEF9, HMGN3, IRF1, GDE1, RFLNA,
IREB2, C10orf67, TCEANC, OR2W5, PTPN20, KNDC1, GABRB2, DUSP9, DISC1, TUB, COX15, TNS4, ZNF395, FAM219B, ARL4C, IRS2, KLHDC7A, PKHD1, BAALC, SIGLEC1, ZNF664-RFLNA, TC2N, ANKLE1, TOMM22, NHSL3,
IDE, RPH3A, CACNG4, PLA2G4F, TMEM132B, GID8, PRSS23, HMGA1, GINS3, IGDCC4, ODAM, ADAMTS6, EFNB3, HEMK1, ZBED10P, RGS19, ANKRD34C, OSER1, RPS24, KLHDC10, CXCL9, ACIN1, TXNDC9, GHR, ATXN7L3B,
P3H3, PITHD1, EPDR1, DCTN4, XKRX, PPP2R1B, HDAC2, ZNF483, CEP55, HILPDA, EMC6, PRDM1, AQP4, XKR4, HHLA1, MAP3K21, TMEM214, ZNF175, ENAH, CCR5, MDM4, CTDSPL, DLX3, ATAD2B, TSPAN11,
HRH3, RUNDC3B, ZBTB6, SEC23IP, PLEKHG4, AMZ1, PLIN2, CFAP126, KHDC1L, MON1B, STPG1, CCDC170, ATP6V1G1, CAVIN4, LOC253044, USP37, GPR176, USP53, MUC22, ZFP37, CD2BP2, MCIDAS, NHERF2, DVL2, PPP1R2,
COA7, FRMPD4, RCSD1, LMO2, TM2D2, NXT2, PEX19, PGM3, KBTBD12, RBM14, PRRG3, MTFR1, TMEM268, GSTM2, DERL1, KNSTRN, CFAP65, CCDC80, CD5, NUP62, PPIL6, DHRS12, PDIK1L, SLC71A2, GGA3,
LARP4, RIPK4, H2BW2, METTL2A, LRRC57, SFTPA1, BTBD7, EPB41L5, FLNB, GPM6A, TMEM92, FZD5, MED9, MIEF1, GSDMD, GAS1, SLC39A13, SLC6A20, NCR1, BTN2A1, RIBC1, POLR1E, NHLRC1, TLR2, FBXL17,
NKAIN3, GLE1, SNX19, MGP, RAB36, SH3D19, TIGIT, KRABD4, RASA3, ZNF365, TMEM121B, MYO9B, SLC10A6, PWWP2A, CHRNB3, TMX4, GUF1, FAM20B, MCTS1, RUSC2, PIGT, CIMIP5, ZNF558, DCBLD2, WDR48,
FIBIN, MRAS, SHFL, UQCC3, DHX15, GFOD1, CTSC, GPR137C, WSB2, EPPIN-WFDC6, PTGER2, ZNF469, BCKDHA, STX5, JRKL, CFAP73, RCAN3, GBX2, VPS26C, DIAPH3, WDR7, SLC30A5, SIRT5, INSIG2, TLR10,
GPRC5A, CSRNP2, SULF2, SDF2, CDSN, JAGN1, TBC1D22A, TMEM207, CNTNAP4, HHEX, DNAJB12, MDH1B, UVRAG, RUNDC3A, UACA, STS, KCNAB2, PRSS46P, CALHM1, ZNF76, PDE7A, ZNF326, MFGE8, AVPR1A, SLC34A1,
LIF, LOXL2, ADAM33, C20orf203, VPS13B, SLC6A15, HPSE, ERV3-1, TRIM10, MUC21, SNX11, ZMYM3, RPS6KA2, GEN1, EIF2AK1, TIMCC, CPLANE2, LGALSL, CETN1, COX18, DNAJC18, IGFBP3, SH3PXD2B, AXDND1, ZSWIM1,
RFXAP, LHFPL2, HCP5, BOD1L1, KANK2, P2RX7, C12orf75, SRXN1, KRT32, ATF7IP, CTTN, TMEM220, GINS2, PPM1H, NFE2L1, CERS1

Link: http://www.targetscan.org/cgi-bin/targetscan/vert_70/targetscan.cgi?mirg=hsa-miR-4701-5p
